GOBP_MODIFICATION_DEPENDENT_MACROMOLECULE_CATABOLIC_PROCESS
Homo sapiens, MSigDB 2026.2.Hs, GO biological process

modification-dependent macromolecule catabolic process

Exact source: GO:0043632

Members (737):
ADRM1, AFG2B, AGAP3, AKIRIN2, AKT1, AMBRA1, AMFR, AMN1, ANAPC1, ANAPC10, ANAPC11, ANAPC13, ANAPC15, ANAPC16, ANAPC2, ANAPC4, ANAPC5, ANAPC7, ANKIB1, ANKRD9, APC, APC2, APPBP2, ARAF, AREL1,
ARHGAP5-AS1, ARIH1, ARIH2, ARK2N, ARMC5, ARMC8, ARRB1, ARRB2, ARRDC1, ASB1, ASB11, ASB15, ASB16, ASB18, ASB2, ASB7, ASB9, ASCC2, ASCC3, ATE1, ATXN3, ATXN3L, AXIN1, AXIN2, BAG5,
BAG6, BAP1, BBS7, BCAP29, BCAP31, BFAR, BIRC2, BMAL1, BTRC, CACUL1, CAMLG, CAV3, CBFA2T3, CBL, CBLC, CBX4, CCAR2, CCDC22, CCDC6, CCIN, CCNF, CDC16, CDC20, CDC20B, CDC23,
CDC26, CDC27, CDC34, CDK1, CDK2, CDKN2A, CEBPA, CHFR, CHMP1A, CHMP1B, CHMP2A, CHMP2B, CHMP3, CHMP4A, CHMP4B, CHMP4BP1, CHMP4C, CHMP5, CHMP6, CHMP7, CLOCK, CLU, CNOT4, COMMD1, COP1,
COPS3, CRBN, CSNK1A1, CSNK1D, CSNK1E, CSNK2A1, CSNK2A2, CSNK2B, CTNNB1, CUL1, CUL2, CUL3, CUL4A, CUL4B, CUL5, CUL7, CUL9, DAB2, DCAF1, DCAF11, DCAF12, DCAF13, DCST1, DDA1, DDB1,
DDIT3, DDRGK1, DERL1, DERL2, DERL3, DESI1, DET1, DIS3L2, DMAC2, DMWD, DNAJB2, DTL, DTX1, DTX2, DTX3, DTX3L, DTX4, DVL1, ECRG4, EDEM1, EGF, EIF3H, ELOB, ELOC, ENC1,
ERCC8, FAF1, FAF2, FAU, FBH1, FBXL12, FBXL13, FBXL14, FBXL15, FBXL16, FBXL17, FBXL18, FBXL19, FBXL2, FBXL20, FBXL21P, FBXL22, FBXL3, FBXL4, FBXL5, FBXL6, FBXL7, FBXL8, FBXO10, FBXO11,
FBXO15, FBXO16, FBXO17, FBXO2, FBXO21, FBXO22, FBXO24, FBXO25, FBXO27, FBXO28, FBXO3, FBXO30, FBXO31, FBXO32, FBXO33, FBXO34, FBXO36, FBXO38, FBXO39, FBXO4, FBXO40, FBXO41, FBXO42, FBXO43, FBXO44,
FBXO45, FBXO46, FBXO47, FBXO48, FBXO5, FBXO6, FBXO7, FBXO8, FBXO9, FBXW10, FBXW11, FBXW12, FBXW2, FBXW4, FBXW5, FBXW7, FBXW8, FBXW9, FEM1A, FEM1B, FEM1C, FHIT, FOXF2, FZR1, GABARAP,
GAN, GET4, GID4, GID8, GIPC1, GLMN, GNA12, GSK3A, GSK3B, HACE1, HAMP, HECTD1, HECTD3, HECW1, HECW2, HERC2, HERC3, HERC4, HERC5, HERC6, HERPUD1, HFE, HGS, HIPK2, HSP90AB1,
HSPA1A, HSPA1B, HSPBP1, HUWE1, IFI27, IKBKG, IPP, ISG15, ITCH, IVNS1ABP, KAT2A, KAT2B, KAT5, KBTBD12, KBTBD13, KBTBD2, KBTBD3, KBTBD4, KBTBD6, KBTBD7, KBTBD8, KCMF1, KCTD10, KCTD13, KCTD17,
KCTD2, KCTD21, KCTD5, KCTD6, KDM2A, KDM2B, KEAP1, KIF12, KIF14, KLF1, KLHDC1, KLHDC10, KLHDC2, KLHDC3, KLHL1, KLHL10, KLHL11, KLHL12, KLHL13, KLHL14, KLHL15, KLHL17, KLHL18, KLHL2, KLHL20,
KLHL21, KLHL22, KLHL23, KLHL24, KLHL25, KLHL26, KLHL28, KLHL29, KLHL3, KLHL30, KLHL31, KLHL32, KLHL34, KLHL35, KLHL36, KLHL38, KLHL4, KLHL40, KLHL41, KLHL42, KLHL5, KLHL6, KLHL7, KLHL8, KLHL9,
L3MBTL3, LAPTM5, LATS1, LIAT1, LMO7, LNX1, LONP1, LRRC58, LRRC75A, LRRK2, LTN1, LZTR1, MAEA, MAGEF1, MAP1A, MAPK9, MARCHF6, MARCHF8, MDM2, MIB1, MKLN1, MKRN2, MTA1, MTOR, MVB12A,
MVB12B, MYCBP2, MYLIP, N4BP1, NCCRP1, NDFIP1, NDFIP2, NEDD4, NEDD4L, NEDD8, NEMF, NFE2L2, NHLRC1, NHLRC3, NKD2, NOP53, NPLOC4, NSFL1C, NTAN1, NUB1, OGT, OS9, OTUD7A, OTUD7B, PABIR1,
PABIR2, PABIR3, PABPN1, PANO1, PAQR3, PARK7, PCBP2, PCNP, PCYOX1, PCYOX1L, PDCL3, PELI1, PEX10, PEX12, PHF20L1, PIAS1, PINK1, PJA1, PJA2, PLAA, PLK1, PLK3, PML, PPP1R11, PPP2R5C,
PRAME, PRAMEF1, PRAMEF10, PRAMEF11, PRAMEF12, PRAMEF13, PRAMEF14, PRAMEF15, PRAMEF17, PRAMEF18, PRAMEF19, PRAMEF2, PRAMEF20, PRAMEF22, PRAMEF25, PRAMEF26, PRAMEF27, PRAMEF33, PRAMEF4, PRAMEF5, PRAMEF6, PRAMEF7, PRAMEF8, PRAMEF9, PRICKLE1,
PRKN, PRMT6, PSEN1, PSMA1, PSMA2, PSMA3, PSMA4, PSMA5, PSMA6, PSMA7, PSMA8, PSMB1, PSMB10, PSMB11, PSMB2, PSMB3, PSMB4, PSMB5, PSMB6, PSMB7, PSMB8, PSMB9, PSMC1, PSMC2, PSMC3,
PSMC4, PSMC5, PSMC6, PSMD1, PSMD10, PSMD11, PSMD12, PSMD13, PSMD14, PSMD2, PSMD3, PSMD4, PSMD6, PSMD7, PSMD8, PSMD9, PSMF1, PTEN, PTK2, PTK2B, PTPN23, PYHIN1, QRICH2, RAB40A, RAB40B,
RAB40C, RACK1, RAD23A, RAD23B, RANBP10, RANBP9, RBBP6, RBCK1, RBX1, RC3H1, RC3H2, RCHY1, RFFL, RFPL1, RHOBTB2, RHOBTB3, RIOK3, RLIM, RMND5A, RMND5B, RNF10, RNF11, RNF111, RNF114, RNF115,
RNF122, RNF123, RNF125, RNF126, RNF128, RNF139, RNF14, RNF144A, RNF144B, RNF145, RNF146, RNF151, RNF166, RNF167, RNF168, RNF180, RNF181, RNF185, RNF186, RNF187, RNF19A, RNF19B, RNF20, RNF213, RNF216,
RNF217, RNF25, RNF26, RNF34, RNF4, RNF40, RNF41, RNF43, RNF5, RNF6, RNF7, RNF8, RPGR, RPL11, RPL23, RPL5, RPS27A, RPS7, RYBP, SEM1, SET, SGTA, SH3BGRL, SH3RF2, SHARPIN,
SIAH1, SIAH2, SIAH3, SIRT1, SIRT2, SIRT6, SKP1, SKP2, SMAD6, SMAD7, SMURF1, SMURF2, SNF8, SOCS2, SOCS4, SOCS5, SOCS7, SPOP, SPOPL, SPSB1, SPSB2, SPSB3, SPSB4, SQSTM1, STAM,
STAM2, STK33, STUB1, STYX, SUMO1, SUMO2, SYVN1, TAF1, TAF9, TBL1X, TBL1XR1, TBX21, TCF25, TENT4A, TENT4B, TF, TGFB1I1, TLK2, TMEM129, TNFAIP1, TNFAIP3, TOLLIP, TOM1L1, TOPORS, TRAF4,
TRAF7, TRIB1, TRIB2, TRIB3, TRIM13, TRIM2, TRIM25, TRIM26, TRIM28, TRIM3, TRIM31, TRIM32, TRIM36, TRIM39, TRIM45, TRIM48, TRIM58, TRIM71, TRIM72, TRIM9, TRIP12, TRIP4, TRPC4AP, TSG101, TSPAN17,
TTC3, TTC36, TUT1, TUT4, TUT7, UBA1, UBA52, UBA6, UBAC1, UBAP1, UBAP1L, UBB, UBC, UBD, UBE2A, UBE2B, UBE2C, UBE2D1, UBE2D2, UBE2D3, UBE2D4, UBE2E1, UBE2G1, UBE2G2, UBE2H,
UBE2I, UBE2J2, UBE2K, UBE2L3, UBE2L5, UBE2L6, UBE2N, UBE2R2, UBE2S, UBE2U, UBE2W, UBE3A, UBE3B, UBE3C, UBE3D, UBE4A, UBE4B, UBL4A, UBL7, UBQLN1, UBQLN2, UBQLN3, UBQLN4, UBQLNL, UBR1,
UBR2, UBR3, UBR4, UBR5, UBR7, UBXN1, UBXN11, UBXN2A, UBXN2B, UBXN7, UCHL1, UCHL3, UCHL5, UFD1, UFL1, UHRF1, USP14, USP17L24, USP17L6P, USP26, USP28, USP33, USP38, USP44, USP5,
USP7, USP9X, VCP, VHL, VPS25, VPS28, VPS36, VPS37A, VPS37B, VPS37C, VPS37D, VPS4A, VPS4B, WAC, WDR20, WDR26, WDR77, WDR81, WWP1, WWP2, XBP1, XPO1, YPEL5, ZER1, ZFAND2A,
ZFAND2B, ZNF418, ZNF574, ZNF598, ZNRD2, ZNRF1, ZNRF2, ZNRF3, ZNRF4, ZRANB1, ZSWIM8, ZYG11B
